Organism: Caenorhabditis elegans
Source: Gene Ontology annotations
Aspect: molecular function
Evidence codes: IBA biological aspect of ancestor; IEA electronic annotation

Genes annotated directly (1):
- nmt-1: enables, IEA; IBA

GO term: glycylpeptide N-tetradecanoyltransferase activity
Catalysis of the reaction: tetradecanoyl-CoA + glycyl-peptide = CoA + N-tetradecanoylglycyl-peptide.
Identifier: GO:0004379
Synonyms: N-myristoyltransferase activity
Parent terms: is a myristoyltransferase activity
